Gene list: petiole
Species: Homo sapiens
Database: Harmonizome dataset TISSUES Text-mining Tissue Protein Expression Evidence Scores
Description: A slender stem that supports the blade of a foliage leaf. (BRENDA Tissue and Enzyme Source Ontology, BTO_0001041)
Set type: tissue
Association: protein-tissue associations from automated text-mining of biomedical literature
Measurement: association by text-mining

Genes (149):
- GUSB (glucuronidase beta)
- NAA15 (N-alpha-acetyltransferase 15, NatA auxiliary subunit)
- COCH (cochlin)
- FAM170A (family with sequence similarity 170 member A)
- BOLL (boule RNA binding protein)
- PCK2 (phosphoenolpyruvate carboxykinase 2, mitochondrial)
- PCK1 (phosphoenolpyruvate carboxykinase 1)
- ETFA (electron transfer flavoprotein subunit alpha)
- ACO1 (aconitase 1)
- LRBA (LPS responsive beige-like anchor protein)
- BAIAP2 (BAR/IMD domain containing adaptor protein 2)
- KLK15 (kallikrein related peptidase 15)
- INPP1 (inositol polyphosphate-1-phosphatase)
- IFITM5 (interferon induced transmembrane protein 5)
- OXSM (3-oxoacyl-ACP synthase, mitochondrial)
- FBRS (fibrosin)
- HMGA1 (high mobility group AT-hook 1)
- ROS1 (ROS proto-oncogene 1, receptor tyrosine kinase)
- PRSS12 (serine protease 12)
- MANBA (mannosidase beta)
- BIN2 (bridging integrator 2)
- ORM2 (orosomucoid 2)
- GRIK2 (glutamate ionotropic receptor kainate type subunit 2)
- TRIM37 (tripartite motif containing 37)
- MAFF (MAF bZIP transcription factor F)
- NUP62 (nucleoporin 62)
- XYLT2 (xylosyltransferase 2)
- FDFT1 (farnesyl-diphosphate farnesyltransferase 1)
- MGAM (maltase-glucoamylase)
- SPOCK1 (SPARC (osteonectin), cwcv and kazal like domains proteoglycan 1)
- EXT1 (exostosin glycosyltransferase 1)
- LRP4 (LDL receptor related protein 4)
- GLUL (glutamate-ammonia ligase)
- LDLRAD4 (low density lipoprotein receptor class A domain containing 4)
- AGPS (alkylglycerone phosphate synthase)
- SKAP2 (src kinase associated phosphoprotein 2)
- PAOX (polyamine oxidase)
- CACNA1F (calcium voltage-gated channel subunit alpha1 F)
- ADGRB1 (adhesion G protein-coupled receptor B1)
- ENTPD8 (ectonucleoside triphosphate diphosphohydrolase 8)
- LCMT2 (leucine carboxyl methyltransferase 2)
- LEFTY1 (left-right determination factor 1)
- NOC2L (NOC2 like nucleolar associated transcriptional repressor)
- RS1 (retinoschisin 1)
- HTATIP2 (HIV-1 Tat interactive protein 2)
- EMG1 (EMG1 N1-specific pseudouridine methyltransferase)
- ENTPD3 (ectonucleoside triphosphate diphosphohydrolase 3)
- MYB (MYB proto-oncogene, transcription factor)
- IREB2 (iron responsive element binding protein 2)
- LSM4 (LSM4 homolog, U6 small nuclear RNA and mRNA degradation associated)
- CWC15 (CWC15 spliceosome associated protein)
- ACOT13 (acyl-CoA thioesterase 13)
- SPX (spexin hormone)
- GLA (galactosidase alpha)
- LEFTY2 (left-right determination factor 2)
- ACP1 (acid phosphatase 1)
- GLUD2 (glutamate dehydrogenase 2)
- MPI (mannose phosphate isomerase)
- MDH1 (malate dehydrogenase 1)
- SRM (spermidine synthase)
- GCM2 (GCM transcription factor 2)
- HINT1 (histidine triad nucleotide binding protein 1)
- STAP2 (signal transducing adaptor family member 2)
- KIN (Kin17 DNA and RNA binding protein)
- ACO2 (aconitase 2)
- TRIM25 (tripartite motif containing 25)
- SQLE (squalene epoxidase)
- DR1 (down-regulator of transcription 1)
- SMOX (spermine oxidase)
- TUB (TUB bipartite transcription factor)
- MRS2 (magnesium transporter MRS2)
- KLHL2 (kelch like family member 2)
- HMGCR (3-hydroxy-3-methylglutaryl-CoA reductase)
- GLUD1 (glutamate dehydrogenase 1)
- DYNLT1 (dynein light chain Tctex-type 1)
- IL17C (interleukin 17C)
- FH (fumarate hydratase)
- SPINT1 (serine peptidase inhibitor, Kunitz type 1)
- PTBP1 (polypyrimidine tract binding protein 1)
- ENTPD5 (ectonucleoside triphosphate diphosphohydrolase 5)
- DNAH8 (dynein axonemal heavy chain 8)
- RB1 (RB transcriptional corepressor 1)
- ENTPD1 (ectonucleoside triphosphate diphosphohydrolase 1)
- ADH1A (alcohol dehydrogenase 1A (class I), alpha polypeptide)
- NPEPPS (aminopeptidase puromycin sensitive)
- MUC5B (mucin 5B, oligomeric mucus/gel-forming)
- ME1 (malic enzyme 1)
- CAMKK2 (calcium/calmodulin dependent protein kinase kinase 2)
- ACSL1 (acyl-CoA synthetase long chain family member 1)
- BTNL2 (butyrophilin like 2)
- HPGDS (hematopoietic prostaglandin D synthase)
- AK1 (adenylate kinase 1)
- CA8 (carbonic anhydrase 8 (inactive))
- UGP2 (UDP-glucose pyrophosphorylase 2)
- SERPINB8 (serpin family B member 8)
- PGD (phosphogluconate dehydrogenase)
- MDH2 (malate dehydrogenase 2)
- POU2F3 (POU class 2 homeobox 3)
- GAPDH (glyceraldehyde-3-phosphate dehydrogenase)
- HEXB (hexosaminidase subunit beta)
- HLA-DRB5 (major histocompatibility complex, class II, DR beta 5)
- DECR1 (2,4-dienoyl-CoA reductase 1)
- USF2 (upstream transcription factor 2, c-fos interacting)
- CA12 (carbonic anhydrase 12)
- CD177 (CD177 molecule)
- CALM3 (calmodulin 3)
- CALM2 (calmodulin 2)
- SCP2 (sterol carrier protein 2)
- PAPSS1 (3'-phosphoadenosine 5'-phosphosulfate synthase 1)
- CALM1 (calmodulin 1)
- PLTP (phospholipid transfer protein)
- SOD2 (superoxide dismutase 2)
- RNASE3 (ribonuclease A family member 3)
- MN1 (MN1 proto-oncogene, transcriptional regulator)
- ATN1 (atrophin 1)
- BBOX1 (gamma-butyrobetaine hydroxylase 1)
- PRODH (proline dehydrogenase 1)
- FDPS (farnesyl diphosphate synthase)
- KIR2DL3 (killer cell immunoglobulin like receptor, two Ig domains and long cytoplasmic tail 3)
- CAT (catalase)
- EPGN (epithelial mitogen)
- KLHL27 (kelch like family member 27)
- AXIN2 (axin 2)
- TPT1 (tumor protein, translationally-controlled 1)
- HMX1 (H6 family homeobox 1)
- MNX1 (motor neuron and pancreas homeobox 1)
- KIR2DL1 (killer cell immunoglobulin like receptor, two Ig domains and long cytoplasmic tail 1)
- DCK (deoxycytidine kinase)
- FKBP1A (FKBP prolyl isomerase 1A)
- SCN2A (sodium voltage-gated channel alpha subunit 2)
- PYGB (glycogen phosphorylase B)
- PYGL (glycogen phosphorylase L)
- PYGM (glycogen phosphorylase, muscle associated)
- FOXL2 (forkhead box L2)
- SUCLG2 (succinate-CoA ligase GDP-forming subunit beta)
- HDAC2 (histone deacetylase 2)
- KMT2A (lysine methyltransferase 2A)
- H3-7 (H3.7 histone (putative))
- PAX7 (paired box 7)
- H3-3B (H3.3 histone B)
- H3-3A (H3.3 histone A)
- AMD1 (adenosylmethionine decarboxylase 1)
- CALR (calreticulin)
- CSN1S1 (casein alpha s1)
- SELENOS (selenoprotein S)
- MMP10 (matrix metallopeptidase 10)
- HPR (haptoglobin-related protein)
- ATP12A (ATPase H+/K+ transporting non-gastric alpha2 subunit)
- ATP4A (ATPase H+/K+ transporting subunit alpha)
